lipid droplets present in spore cytoplasm in decreased numbers, mislocalized to ascus epiplasm
Schizosaccharomyces pombe, PomBase single-locus phenotype annotations

A physical cellular phenotype in which the spore cytoplasm contains fewer lipid droplets than normal. Some lipid droplets are present in the ascus epiplasm instead.

Identifier: FYPO:0006053
Synonyms: decreased lipid droplet level in spore cytoplasm, with droplets mislocalized to ascus epiplasm; lipid droplets present in spore cytoplasm in reduced numbers, mislocalized to ascus epiplasm; reduced inclusion of lipid droplets in spore cytoplasm, mislocalized to ascus cytoplasm
Parent terms: is a abnormal cellular physical quality phenotype

Genes whose perturbation gives this phenotype (3):
- mcp4 (protein Mcp4/Mug101): mcp4delta (deletion, microscopy) PMID:28011631
- mug27 (protein kinase Mug27/Slk1): mug27delta (deletion, microscopy) PMID:28011631
- meu14 (sporulation specific PIL domain protein Meu14): meu14delta (deletion, microscopy) PMID:28011631
